# distal arthrogryposis type 2B

Organism: Rattus norvegicus
Source: Alliance of Genome Resources disease annotations
Evidence codes: IEA electronic annotation

A distal arthrogryposis characterized by contractures of the distal joints of the limbs, triangular face, downslanting palpebral fissures, small mouth, and high arched palate.

Associated genes (3):
- Myh3 (myosin heavy chain 3): implicated via orthology, IEA based on MYH3 (Hsa)
- Tnnt3 (troponin T3, fast skeletal type): implicated via orthology, IEA based on TNNT3 (Hsa)
- Tpm2 (tropomyosin 2): implicated via orthology, IEA based on TPM2 (Hsa)

Further genes annotated to more specific terms (7):
Tnni2, Myh7b, Myh13, Myh6, Myh15, Myh7, Myh4

Identifier: DOID:0111599
Synonyms: arthrogryposis multiplex congenita, type 2B; DA2B; distal arthrogryposis multiplex congenita, type 2B; distal arthrogryposis multiplex congenita type II, with craniofacial abnormalities; Freeman-Sheldon syndrome variant; FSSV
Parent terms: is a Distal Arthrogryposis Type 2
Child terms with annotated genes: distal arthrogryposis type 2B1 (1); distal arthrogryposis type 2B2 (1); distal arthrogryposis type 2B3 (7)
